Gene list: NGF-stimulated transcription
Species: Homo sapiens
Database: Harmonizome dataset Reactome Pathways 2024
Link: https://reactome.org/PathwayBrowser/#/R-HSA-9031628
Set type: pathway
Association: protein-pathway associations from curated pathways
Measurement: association by literature curation

Genes (39):
ID3, CDK5R1, ID1, EGR4, TRIB1, ASCL1, NAB2, SH3GL3, CDK5R2, EGR1, TPH1, FOSB, ID4, MEF2D, TCF12, ATF1, JUNB, CHD4, SGK1, RRAD, DNM2, TF, FOSL1, FOS, EP300,
CDK5, NAB1, CREB1, ATF2, EGR3, REST, ID2, SRF, ARC, ELK1, JUND, LYL1, VGF, EGR2
